# Tetrapyrrole methylase domain containing

Organism: Homo sapiens
Source: HGNC gene groups

Members (1):
- DPH5 (diphthamide biosynthesis 5)

Identifier: HGNC group 3354
Parent terms: subgroup of Methyltransferase families grouped by structure
